dGTP binding
Macaca mulatta, Gene Ontology annotations

Binding to dGTP, deoxyguanosine triphosphate.

Identifier: GO:0032567
Parent terms: is a guanyl deoxyribonucleotide binding; is a anion binding
Aspect: molecular function
Evidence codes: IEA electronic annotation

Genes annotated directly (1):
- SAMHD1 (SAM and HD domain containing deoxynucleoside triphosphate triphosphohydrolase 1): enables, IEA
